Organism: Homo sapiens
Source: Enrichr library Enrichr Submissions TF-Gene Coocurrence
Set type: genes that most often occur with a transcription factor in gene lists submitted by users
Resource: http://amp.pharm.mssm.edu/Enrichr

Genes (299):
LEF1, SEMA3C, COL5A1, VIM, EPCAM, GATA2, RRM2, EFNA2, MEIS2, EGLN3, MMP2, EGR2, CEBPB, ACKR3, SERPINE2, NR2F2, S100A11, AHR, TBX3, SYTL2, TRPS1, IGFBP2, LOXL2, PPARG, C3,
EGFR, SERPINE1, EFNA1, CPA4, TCF4, BTG2, BTG1, HIF1A, COL3A1, GADD45A, DUSP1, BCL2, EMP1, HSPA8, KLF4, IGFBP5, IGF1R, EPAS1, DKK1, SGK1, RXRA, ID2, RGS2, NR4A1, CELSR1,
SFN, SERPINB8, CDK1, SDC4, DPP4, MRTFA, MEF2C, RUNX3, LRIG1, KRT19, CAV1, IFITM1, CCL2, FOSL2, GJA1, F3, CCND1, MUC1, CEBPA, MLF2, SLC7A5, AHNAK, S100A4, DLC1, TGFBI,
FOXO3, TCF7L2, S100A6, BCL6, CA2, EOMES, KRT7, PRG2, RUNX2, TGFBR2, PHLDA1, HSPB1, KLF6, DHRS3, SOX4, CDH1, MEIS1, B2M, MAFB, HHAT, ETS1, PMEPA1, CXCR4, CD44, ANXA2,
PTGS2, MT2A, CHEK2, TFAP2A, LPAR1, IRX3, DUSP5, FOSB, TINAGL1, CLU, SPARC, RHOB, HOOK1, EGR1, BASP1, SFRP1, KRT8, NRP1, MYB, CCN1, STAT1, FYN, NFKBIA, CCR7, TNFAIP3,
NRIP1, TACSTD2, NFKBIZ, SPP1, CSTB, ZFP36L2, TRAF3, STAT3, PERP, FN1, TGFBR3, F2R, ZFHX3, CD74, ANXA1, SOX9, PXDN, APOE, CRIM1, IRF7, NR4A2, TGFB2, TXNIP, NR3C1, ID1,
IRS1, VSIG2, ERBB3, ACTB, ICAM1, FOXO1, PTGER4, IFITM3, BMP2, NDRG1, RUNX1, SMIM29, EFEMP1, GBP2, PRNP, DSP, EDN1, DUSP6, GNAS, AR, PRDM1, ESR1, MECOM, PBX1, VDR,
ATF3, OSER1, CTDSP2, MSX2, THBS1, FOXA1, TNFSF10, INPP4B, DDR2, TIAM1, LCK, CDKN1A, DDIT4, SOCS2, ARL4C, KRT18, MME, KLF5, ARID5B, MYC, FOXC1, GDF15, RASGRP1, FGFR1, PMAIP1,
CXCL12, ETS2, JUN, ITM2C, ZFP36, SNAI2, FHL2, BAMBI, AMIGO2, GADD45B, PLK2, CYP1B1, TPM1, AURKB, IGFBP4, VAV3, AQP3, IL7R, NFIB, VEGFA, IRF1, FGFR2, ARHGDIB, NOTCH1, GATA6,
FLNB, CCN2, SMAD3, IER3, IRS2, SATB1, HOOK2, BCL3, COL1A2, GSN, TIMP3, S100A10, GPRC5A, LGALS1, ALCAM, ZFP36L1, IGFBP3, ELF3, SPINT2, ADRB2, ID4, CCND2, LGALS3, PDGFRA, PLAC8,
KIT, EBF1, HMOX1, CCL5, DUSP4, NFIA, NCOA3, CITED2, BHLHE40, TSC22D3, CD55, ATP1B1, STC2, TOP2A, SOCS3, ASS1, PKN1, SOX2, ID3, PTP4A3, CD24, CDK6, XBP1, ZBTB16, TNC,
HES1, BCL11B, FST, CXCL10, RORA, BCL11A, TFAP2C, EPHA4, ANXA3, JUNB, MAF, CD9, EFNB2, WNT5A, COL1A1, CEBPD, BMP4, PRKCH, TGM2, FOS, PRSS23, COL4A1, PIK3R1, ADM

Gene list: GATA3
